# GO0032835 glomerulus development

Organism: Homo sapiens
Source: miEAA, miRWalk GO mature

microRNAs (50):
- hsa-let-7a-5p
- hsa-miR-1-3p
- hsa-miR-103a-3p
- hsa-miR-125b-5p
- hsa-miR-136-5p
- hsa-miR-143-3p
- hsa-miR-148a-3p
- hsa-miR-153-3p
- hsa-miR-15a-5p
- hsa-miR-15b-5p
- hsa-miR-16-5p
- hsa-miR-17-5p
- hsa-miR-181a-5p
- hsa-miR-181b-5p
- hsa-miR-181c-5p
- hsa-miR-181d-5p
- hsa-miR-182-5p
- hsa-miR-18a-5p
- hsa-miR-192-5p
- hsa-miR-193b-3p
- hsa-miR-195-5p
- hsa-miR-196b-5p
- hsa-miR-200b-3p
- hsa-miR-200c-3p
- hsa-miR-204-5p
- hsa-miR-20a-5p
- hsa-miR-21-5p
- hsa-miR-212-3p
- hsa-miR-215-5p
- hsa-miR-24-2-5p
- hsa-miR-26b-5p
- hsa-miR-296-5p
- hsa-miR-29a-3p
- hsa-miR-29b-3p
- hsa-miR-29c-3p
- hsa-miR-320a-3p
- hsa-miR-335-5p
- hsa-miR-34a-5p
- hsa-miR-34b-3p
- hsa-miR-34b-5p
- hsa-miR-34c-5p
- hsa-miR-365a-3p
- hsa-miR-375-3p
- hsa-miR-429
- hsa-miR-449a
- hsa-miR-451a
- hsa-miR-630
- hsa-miR-7-5p
- hsa-miR-93-3p
- hsa-miR-96-5p
